Gene set: TG(22:5(4Z,7Z,10Z,13Z,16Z)/18:3(6Z,9Z,12Z)/20:5(5Z,8Z,11Z,14Z,17Z))
Species: Homo sapiens
Database: Harmonizome dataset HMDB Metabolites of Enzymes
Link: http://www.hmdb.ca/metabolites/HMDB55041
Set type: metabolite
Association: protein-metabolite associations by manual literature curation
Measurement: association by literature curation

Genes (34):
LIPF LIPG PNLIPRP1 MTTP MOGAT1 CES1 PNPLA3 CPT1B LIPE PNLIP DGAT1 APOC3 PNPLA4 CPT2 CETP CEL SLC27A1 LPL APOB MOGAT2 APOA4 PLB1 LIPC APOA5 LIPA
CPT1A CD36 APOA1 MOGAT3 P4HB DGAT2 PNLIPRP2 MGLL APOE
